Organism: Mus musculus
Source: Alliance of Genome Resources disease annotations
Evidence codes: IEA electronic annotation

Associated genes (2):
- Hgf (hepatocyte growth factor): marker via orthology, IEA based on HGF (Hsa)
- Vegfa (vascular endothelial growth factor A): marker via orthology, IEA based on VEGFA (Hsa)

Disease: adult-onset Still's disease
A rheumatoid arthritis that is characterized by high fevers, rash, sore throat and joint pain.
Identifier: DOID:14256
Synonyms: adult-onset Still disease; adult-onset Stills disease
Parent terms: is a rheumatoid arthritis
